Organism: Danio rerio
Source: Alliance of Genome Resources disease annotations
Evidence codes: IEA electronic annotation

Associated genes (13):
- crygm2a (crystallin, gamma M2a): implicated via orthology, IEA based on CRYGC (Hsa), Crygc (Mmu), Crygd (Mmu)
- crygm2b (crystallin, gamma M2b): implicated via orthology, IEA based on CRYGC (Hsa), Crygc (Mmu), Crygd (Mmu)
- crygm2c (crystallin, gamma M2c): implicated via orthology, IEA based on CRYGC (Hsa), Crygc (Mmu), Crygd (Mmu)
- crygm2e (crystallin, gamma M2e): implicated via orthology, IEA based on CRYGC (Hsa), Crygc (Mmu), Crygd (Mmu)
- crygm2f (crystallin, gamma M2f): implicated via orthology, IEA based on CRYGC (Hsa), Crygc (Mmu), Crygd (Mmu)
- crygm4 (crystallin, gamma M4): implicated via orthology, IEA based on CRYGC (Hsa), Crygc (Mmu), Crygd (Mmu)
- crygm5 (crystallin, gamma M5): implicated via orthology, IEA based on CRYGC (Hsa), Crygc (Mmu), Crygd (Mmu)
- crygm6 (crystallin, gamma M6): implicated via orthology, IEA based on CRYGC (Hsa), Crygc (Mmu), Crygd (Mmu)
- crygm7 (crystallin, gamma M7): implicated via orthology, IEA based on CRYGC (Hsa), Crygc (Mmu), Crygd (Mmu)
- crygmx (crystallin, gamma MX): implicated via orthology, IEA based on Crygc (Mmu), Crygd (Mmu)
- crygmxl1 (crystallin, gamma MX, like 1): implicated via orthology, IEA based on CRYGC (Hsa), Crygc (Mmu), Crygd (Mmu)
- crygs3 (crystallin, gamma S3): implicated via orthology, IEA based on CRYGC (Hsa), Crygc (Mmu)
- si:dkey-57a22.14 (si:dkey-57a22.14): implicated via orthology, IEA based on CRYGC (Hsa), Crygc (Mmu)

Disease: cataract 2 multiple types
A cataract that has material basis in heterozygous mutation in the CRYGC gene on chromosome 2q33.
Identifier: DOID:0110235
Synonyms: CATARACT 2, COPPOCK-LIKE; cataract 2 multiple types with or without microcornea; Cataract, Coppock-Like; Cataract, Embryonic Nuclear; CCL; CRYGC-RELATED CONDITION
Parent terms: is a autosomal dominant disease; is a cataract
